Organism: Rattus norvegicus
Source: miEAA, Cellular miRNAome Highly expressed mature

microRNAs (5):
rno-let-7i-5p, rno-miR-148a-3p, rno-miR-100-5p, rno-miR-21-5p, rno-miR-143-3p

microRNA set: Highly expressed in Stem cell adipose derived
